Organism: Mus musculus
Source: ChIP-Atlas target genes
Method: ChIP-seq peaks within 1 kb of the transcription start site, averaged over public experiments; at most 1,000 genes are listed

Genes ranked by mean peak score (1000):
Gm3739, 2610042L04Rik, Sfi1, Gm2237, Rab8a, Tmem80, Deaf1, Phf10, Gm13290, Gm13289, Gm13285, Dynlt2a2, Dynlt2a3, Tcte3, Ermardl1, Ermardl2, Gm3636, Zfp433, Gm32687, Slc8a2, Meiosin, Micu2, Ciart, Spop, Rfx1,
Smc1b, Rrs1, Dyrk1b, Immt, Gm13287, Gm13275, Gm13276, Cops3, Gas2, Fancf, Gm13279, Gm13278, Zfp692, Nr1d2, Zfp653, Opa3, Pgpep1, Klf11, Rab4b, Atf7, Timm13, Tesmin, Sirt3, Psmd13, Ccdc9,
Bcl7b, Slf2, Gm3752, Snx15, Samd4b, Gmfg, Gm3667, Tatdn2, Ensa, Aip, Tmem53, Nr1h2, Armh1, Slc25a38, Fbrs, Dnpep, Zfand2b, Stag3, Sharpin, Peli3, Maf1, Gpc2, Prmt3, Smdt1, Ankrd10,
Mbd3, Txnrd3, Kat5, Arpc3, 4930447C04Rik, Prkaca, Pole4, Zfp1, Atp7b, Alg11, Zfp729a, Dennd6b, Rps6ka5, Pik3r2, Dhcr7, Snrpa, Pkd1, BC024978, Usp10, Dnajb5, Kdm3a, Cops7a, Tmem181a, 9430038I01Rik, Usp35,
Kctd21, Ell, Mpc2, Dcaf6, Morc2a, Zfp446, Mcph1, Tsnaxip1, Ranbp10, Elp5, Ctdnep1, Pom121, Ctxn1, Sp4, Sap130, Mthfd2, Eif5a2, Kat8, Slc35e2, Fbxo5, Zswim9, Slc9d1, Lig1, Dcun1d2, Gm33989,
Dcaf11, Fasn, Zfpm1, Cln8, Ppp2r5c, St3gal2, Phf20, Med16, Zfp438, Fut8, Zfp964, Pde6d, Cops7b, E2f2, Asmt, Scaper, Gtpbp6, Asl, Zfp451, Txlna, Dhps, Gm13272, Ube2q1, Nadk, Nphp3,
Tcp1, Smarcb1, Mrpl18, Luc7l2, Slc27a1, Specc1l, Wiz, Cmc1, Rnf31, Psme2, Srp54c, Srp54b, Smim7, Ppat, Paics, Jag2, Cnot1, Mob1a, Lrrc3, Xkr6, Mga, Ddx43, Scai, Hook2, Tmem39b,
Tiparp, Adcy9, Tuba1c, Slc29a4, Gm3173, Dusp7, Ptprs, Trim44, Ubxn4, Ssbp4, Exd1, Chp1, 9130401M01Rik, Osbpl9, Myo1d, Lsm4, Vps16, Syce2, Pced1a, Zfp180, Tmem141, Mlec, Kbtbd8, Cdkn1b, Polr1d,
Lnx2, Gpbp1l1, Capn7, Zfp771, Tfcp2, Srp9, Ccsap, Rab40c, Mapre1, Rmi2, Romo1, Nfs1, Gm13288, Anapc5, H2az2, Ergic3, 6430550D23Rik, Tmem245, Map2k2, Man2c1, Gfod2, Etfrf1, Dnai7, Pop7, Nrbp1,
Trib3, Ppp1r3e, Abcf2, Sil1, Zfp868, Zbtb37, Tom1, Acat2, Sdccag8, Cep170, Ahr, Snx27, Zfp869, Rab43, Ppp1r21, Camta1, Myo9b, Haus8, Heatr3, Zfand3, Tfdp1, 2310009B15Rik, Zfp788, Zbtb44, Auts2,
Zfp617, Tfb1m, Trp53bp1, Tada3, Fmnl3, Arpc4, Tmed1, Gpbp1, Klhl26, Cetn3, Med1, Ap3m1, Adk, Vcp, Tonsl, Lnpep, Letm2, Agbl5, Cyb561d1, Tomm70a, Tent4b, Erfe, Ebag9, Sbno1, Fbxo33,
Zdhhc13, Pank2, Crebl2, Wdr91, Pou2f1, Ttc21b, Cse1l, Socs1, Elk4, Cdk5rap3, Usp49, Oser1, Inpp4a, Ing1, Fam234a, E2f8, Ubxn6, Adam10, Zfp46, Kbtbd6, Eri3, Derl1, Cdk2ap2, Dnai4, Ttc3,
Tasor, Rabgap1, Pigp, Mier1, Thap1, Casc3, Ncdn, Krt14, Gm10406, AU040320, Nfe2l1, Dctn4, Vps29, Tysnd1, Rad9b, Epc2, Echdc1, Zfp2, Rabggta, 2510002D24Rik, Smarca5, Sesn1, Agl, Wwox, Ubap2l,
Nubp1, Nr2c2ap, Agbl3, Ltap1, Mlf1, Ifrd1, Gnaz, Cmpk1, Ddx39a, Sp1, Atxn7l2, Alms1, Ing5, E4f1, Dnal4, Nap1l4, Tfb2m, Smg9, Cnst, Frmd6, Csrnp2, Trnau1ap, Nfyc, Gnai3, Fnta,
Dda1, Tagap1, Ap1m1, Znrf1, Slc12a9, Sec23ip, Kmt2b, Snapin, Lcorl, Cdk9, Tmem129, Tacc3, Cyld, Cercam, Arhgef7, Vars1, Rsl1d1, D17H6S56E-5, Slc25a25, Pnp, Lrp10, Pierce2, Ccpg1, Rab11b, Ppp3cb,
Alad, Ripk2, Aspscr1, Ifrd2, Fam117a, Dazap2, Cdh24, Pcnt, Ermard, AU041133, Grk5, Tcof1, Reep6, Pcsk4, Mlf2, Capn5, Aldh9a1, Rab11fip5, Cdc42bpg, Atic, Dnajc27, U2af1l4, Rab4a, Psenen, Rnf170,
Rab39a, Hook3, Gmnn, Pradc1, Kbtbd7, Cnih4, Cct7, Ppp2r5b, Hk1, Ano10, Dpysl2, Tmed5, Nek7, Mphosph6, Mertk, Dnajc13, Ccdc18, Uqcc2, Rhebl1, Selenof, Ino80e, Hs2st1, Hirip3, Epn2, Sf3a2,
Plekhj1, Nek1, Glg1, Lrba, Dhx40, B9d2, Pcx, Klhl36, Ireb2, Zfp628, Seh1l, Zmym5, Rubcn, Msh3, Elf2, Dhfr, Selenow, Vezt, Spcs3, Samm50, Nae1, Fgd6, Ca7, Actr1b, Sgf29,
Rad54b, Hdac2, Cttnbp2nl, Carmil1, Bcl2l1, Srsf4, Serf2, Mon1a, Usp37, Sgpl1, Pgap2, Cnot9, Cc2d1a, Brme1, Zfp996, U2af2, Sart3, Rita1, Rffl, Iscu, Ddx54, Pak1, Arrb2, Vti1b, Dctn6,
Zcwpw1, Lmbr1l, Tyw3, Pdp2, Patl1, Cryz, Cep43, Zranb3, Zpbp2, Zfpl1, R3hdm1, Nedd8, H3c15, H3c14, Gmpr2, Elmod2, Cep57l1, Cdca5, Cct2, Ccdc116, Sema5b, Plcg1, Nudt8, Nnt, Kif18b,
Abi1, Usp5, Slc26a6, Nup93, Ing2, Copg2, Cndp2, Cdca3, Rnf122, Piezo1, Nrxn2, Katnal1, Arl13b, Usp22, Fam185a, Ccdc146, Aph1b, Alkbh7, Med31, Ivns1abp, 4930563E22Rik, Mettl25b, Prdm4, Mtf1, Isg20l2,
Bbln, Phf5a, Limk1, Jund, Aco2, Nup98, Cldn12, Slc25a30, Rfwd3, Dedd, Birc5, Zfp280d, Rpia, Pdik1l, Pabpc1, Irs2, Matcap1, Zfp81, Ttc9c, Hnrnpul2, Camk1d, Tjp1, Tef, Pan2, Map4,
Inpp5f, Bag6, Atp6v1f, Adissp, Tut7, Bbs2, Ntaq1, Phf13, Usp32, Stk3, Ska3, Mrpl57, Glipr2, Ckap5, Ptpn4, Tuba1b, Tm2d2, Snn, Primpol, LOC114841036, Fkbp2, Fbxo43, Casp3, Adam9, Srcap,
Ppp2r5d, Nup205, Dlg1, Cacna1h, Scoc, Phax, Maco1, Aldh7a1, Srsf2, Pdia5, Mfsd11, Smad2, Atp11b, Srr, Smg6, Scap, Pcgf3, Mnd1, Cmc2, Cenpn, Sdc2, Rps6ka1, Kdm2a, Cep192, Casp9,
Brd10, Tigd5, Tbc1d1, Syt14, Lrrc8a, Jpt2, Eef1d, Dele1, Dcaf15, Zfp119a, Ubl5, Nop58, Mtmr7, Kdg4, Fbxl12, Ccdc90b, Top3a, Tmem170, Tmem143, Syngr4, Smcr8, Atxn7l3, Zfp784, Srek1, Spryd7,
Rap2a, Naa16, Trip4, Rassf7, Csnk1g1, Chek1, Thrap3, Desi2, Armc5, Zfp696, Rbx1, Pld2, Napepld, Carm1, Ahcyl1, Acat1, Uaca, Prkab2, Marchf8, Dstyk, Traf2, Pigw, Ogdh, Myo19, Kxd1,
Ddx5, Cep95, Rbfox2, Khdc4, Gbe1, Atp6v0d1, Utp6, Tmem256, Rnf141, Rer1, Nlgn2, Morn1, Hnrnpul1, Hagh, Gas2l3, Fahd1, Erbb2, Cacna1a, Tango6, Dnajc10, Stx5a, Plag1, Pfn4, Arhgap28, Tex54,
Yme1l1, Mastl, Asb7, Aktip, Zfp658, Ubqln4, Ttc13, Tedc1, Ppp1r7, Pask, Lamtor2, Frmd5, Arv1, Yeats4, Sft2d3, Pip4k2b, Mtfr1, Hacl1, Btd, Zfp941, Tmem192, Snap29, Pi4ka, Crybg3, Smim13,
Papss1, Noxo1, Gfer, Rnf138, Ptbp3, Prxl2c, Nek2, Mphosph9, Larp4, Kctd15, Immp2l, Mtrfr, Zfhx3, Taf6, Oip5, Nusap1, Mien1, Gls2, Eed, Cnpy4, Cep55, Akap13, Zfp959, Syncrip, Mea1,
Klhdc3, Dhx30, Cdip1, Zc3h8, Smc6, Pdxp, Gm3005, Gen1, Etnk2, B3galnt2, Arhgef16, Sugp1, Mau2, Inafm1, Egr1, Eea1, Cemip2, Atxn3, Zfp983, Zfp882, Ubr7, Tle1, Tead3, Slc27a4, Rbm6,
Rbl1, Gon7, Gm20604, Upf3a, Pdpr, Oma1, Slc9a5, Sgtb, Nln, Mycbp, Knl1, Fyco1, Fhod1, Ccdc126, Calr3, C87436, 1700030K09Rik, Pacc1, Mpp7, Mcm9, Vapa, Ppp2r5a, Focad, Hycc1, Crot,
Camsap3, Akap8, Tc2n, Phlpp2, Peak1, Map3k12, Hsdl1, Hmg20a, Dtx4, Dnaaf1, Bcap29, Rabif, Elovl7, Dusp23, Usp2, Ppa2, Lbr, Cutc, Cox15, Zfhx2, Wdr62, Gfpt1, Ero1a, Tle3, Senp8,
Rel, Pcif1, Myo9a, Myh10, Map3k9, Clcn3, Actr3b, Zdhhc5, Ube3c, Tmem267, Thbs3, Prex1, Otub1, Ndc1, Mtx1, Knstrn, Igsf11, Errfi1, Ccm2, Adra2b, Luzp1, Lipt2, Etv4, Crip2, Tmem41b,
Grtp1, Dusp12, Degs1, Btbd10, Rfxank, Rab11fip2, Hmgn2, Gsk3a, Mef2bl, Miso1, Borcs8, Bend4, 6430548M08Rik, Zfp619, Vps37a, Tada2a, Nelfa, H2bc12, H2ac12, Gm38396, Enkd1, Eif1ad, Dck, Cnot7, Banf1,
Acin1, 4933405L10Rik, 1700123O20Rik, Tmem87b, Ptpdc1, Esco1, Col5a1, Ywhaz, Swsap1, Rnf4, Rnf14, Pdcl, Neto2, Hemk2, Gm5784, Spmip4, Zcchc2, Tarbp2, Rsbn1l, Pcid2, Nbr1, Cul4a, Brca1, Zfc3h1, Thap2,
Stard7, Ripor1, Pard6a, Ninl, Mllt10, Herc3, Hddc2, Gdpgp1, Cib1, Ankrd37, Acd, Smu1, Npc1, Nck1, Mcm6, Fah, Etaa1, Elp6, E130308A19Rik, Cpe, Cnpy3, Birc6, Actr8, Sys1, Rab10,
Pcyt2, Lig3, Kidins220, Fa2h, Dguok, Calu, Abcc5, Zfp687, Wdr12, Stk38l, St6galnac3, Ralbp1, Pomt2, Mybl1, Gstz1, Cystm1, Cnep1r1, Carf, Zbtb5, Usp53, Nbeal1, Hspa12a, Fis1, Fam177a2, Fam177a,
Eno4, Atp2c1, Zfp672, Suco, Skap2, Ptpn2, Gphn, Amz2, Slc39a1, Mxd3, Klhl24, Ggps1, Arid4b, Prodh, Prkdc, Mcm4, Iws1, Ino80c, Gm10509, Snx8, Ppp1r14b, Ogfod1, Nudt21, Cacng2, Zfp688,
Yes1, Vps26c, Tmem11, Smarca4, Sfr1, Kdm8, Ino80, Tex30, Rbks, Paip2b, Dnph1, Dcaf1, Cdkn2aip, Bloc1s1, Babam2, Vps8, Pak2, Hnrnpm, H2ac19, H2ac18, Qtman, Fosl2, Chgb, Baiap2, Atl3,
Cdc50a, Susd6, Sec24c, Igsf9, Cep63, Anapc13, A430005L14Rik, Prkag2, H6pd, Ddx4, Colgalt1, Arvcf, Zfp513, Sipa1l2, Rab3d, Mon1b, Kctd9, Ermp1, Cdca2, Acsl1, Tmem94, Scn3b, Sar1a, Pyurf, Ppp2r3a

Factor: L3mbtl2 (L3MBTL2 polycomb repressive complex 1 subunit)
